# response to metal ion

Organism: Dictyostelium discoideum
Source: Gene Ontology annotations
Aspect: biological process
Evidence codes: IEA electronic annotation

Any process that results in a change in state or activity of a cell or an organism (in terms of movement, secretion, enzyme production, gene expression, etc.) as a result of a metal ion stimulus.

Genes annotated directly (1):
- DDB_G0291187 (hypothetical protein): involved in, IEA

Further genes annotated to more specific terms (58):
abcC14 abcC6 acaA alyA arpB arpC arpD atp1 atp5b cpnA cpnB-1 cpnB-2 cpnC cpnD cpnE cpnF CRTF cycB dagA DDB_G0271760 DDB_G0275459 DDB_G0275859 DDB_G0276445 DDB_G0279183 DDB_G0284963
DDB_G0285095 DDB_G0289571 DDB_G0291342 DDB_G0292586 dgkA dpoA forI frmA gcsA gefB gefQ H2Bv3 H3a H3b H4a H4b hd impa1 iplA ITPK1 mipp1 mms19 myoI ngap nhe1
nola4 prdx4 rbbD rfa1 sodA tpsA ucpB wdr12

Identifier: GO:0010038
Synonyms: response to metal
Parent terms: is a response to chemical
Child terms with annotated genes: response to manganese ion (1); response to zinc ion (1); response to lithium ion (7); response to magnesium ion (1); response to potassium ion (2); response to cadmium ion (13); response to copper ion (5); response to mercury ion (19); response to calcium ion (14); cellular response to metal ion (12); stress response to metal ion (1)
